Organism: Homo sapiens
Source: ChEA3 tissue library, hematopoietic
Content: genes co-expressed with the factor in samples of this tissue

Co-expressed genes (300):
BTBD6P1, MARK2, ATP5MC1P1, CYP4F23P, SRRM2, BOLA2P3, ATXN2L, HNRNPUL1, ANAPC2, WASF4P, TOLLIP, DDX39B, PRR12, INPPL1, KMT2D, PBX2, POLR2A, NEURL4, DCAF15, HNRNPUL2-BSCL2, EIF4H, CLASRP, SUN2, CIC, PNPLA2,
SF3A1, GRK2, RP11-20L24.1, NDOR1, MYH9, SRCAP, CNOT3, POM121, ARHGEF2, ATXN7L3, CLCN7, PPP1R9B, UNC119, MTOR, PRRC2A, ARHGAP33, FBRS, CHMP4B, BRD2, HNRNPUL2, PPP6R1, GNAI2, ARHGDIA, SRSF5, ZMIZ2,
LMF2, TMEM259, TELO2, DGKZ, SCYL1, ARHGEF1, MBD6, TRAF7, ACIN1, HNRNPK, ELF4, MAZ, WAS, SF3A2, SRRT, APH1A, EWSR1, LRCH4, ACTN4, SH3BP5L, SF1, KDM5C, TSC22D4, KCNAB2, GSK3A,
CLPTM1, HDAC10, PTPN23, FZR1, USP20, MTA1, SNRNP70, LENG8, HNRNPL, RAB5C, STARD3, UBALD1, GNB1, RNPEPL1, TPT1, IMPDH1, RALY, PKD1P1, RASGRP2, SART1, CORO1A, PPP1R12C, RPL22, RP11-1212A22.1, RASAL3,
INO80E, CHD3, MEF2D, NT5DC2, CPSF7, PCBP1, ZNF768, GANAB, FURIN, POM121C, ERF, CSNK1G2, FAM131B, NOP9, RP11-958N24.1, FMNL1, TGOLN2, ISY1-RAB43, NUMA1, PCNX3, DNM2, NOP53, UBTF, CICP14, REXO1,
HCFC1, NCOR2, PARP10, PNPLA6, MAPK8IP3, U2AF2, SPI1, LTB4R2, RP4-713B5.2, ACADVL, TEPSIN, SYNGAP1, RAB35, PHF2, CHPF2, SBF1, CANT1, SGSM3, NBEAL2, CDKN1B, BAG6, ACTR1B, WDTC1, PLEKHM2, GTPBP6,
RAPGEF1, RP4-816N1.8, THRA, GMIP, EFHD2, ZYX, AKT1, SH3BP1, KLF16, CCAR2, OS9, GRK6, ZNF777, RP11-146E23.2, RPL6, RPL26, DDX17, ATN1, NCKAP1L, RAB40C, USF2, WASH5P, ZDHHC8, ABHD17A, INTS1,
SMG5, RPL7A, PI4KA, ATP13A1, MYO9B, FBXL19, CPSF1, CAPNS1, ZNF598, TBC1D9B, NUP210, ZNF316, PTBP1, CAPN1, AP1B1, OVCA2, LASP1, ZNF865, SASH3, PLXNB2, CTC-281F24.5, ARHGAP4, KHSRP, SLC38A10, ANKRD20A7P,
RNF44, LIMD2, TAF15, ARHGAP45, SLC75A1, TLE5, RPL23AP42, SBNO2, PIEZO1, UBA1, CALM3, RPL11, RAI1, CRAMP1, ZFYVE27, SENP3, ZC3H3, ILF3, MSN, RP11-486G15.1, PROB1, PREX1, NELFB, RPL28, ACTR2,
ZMIZ1, SEPTIN9, CSK, RHOT2, ZXDC, PKN1, TLN1, OSBPL5, USP19, FLNA, RIN3, SUPT5H, MYO18A, SAFB, NOTCH1, FLII, YKT6, CTDSP2, HLA-B, USP5, GS1-393G12.13, PPAN-P2RY11, SMARCB1, RXRB, PFN1,
LEMD2, HLA-A, INPP5D, CHTF8, STAC3, RNF166, RELA, SKIC2, CAPN15, MAN2B1, KDM2A, PPP1R18, GRAMD4, LTK, SSH3, HDGF, AC093162.5, ARFGAP1, SCAF1, HSD3BP4, SZRD1, HLA-C, ZBTB7B, ZBTB12, EHBP1L1,
CFL1, ATP2A2, CRTC2, ARRB2, MTPN, EIF4G2, AKAP17A, PTK2B, SEC61A1, ARAP1, KLF13, PLXND1, CIRBP, RPS12, UNC13D, CEP131, P2RY4, ARL8A, RPS24, SIPA1, TRAPPC14, AC005943.2, MRTFA, TPM3, ZNF646

Transcription factor: ZNF384 (zinc finger protein 384)
